Gene set: epha5
Organism: Homo sapiens
Source: Harmonizome dataset GeneRIF Biological Term Annotations
Set type: biological term
Association: gene-biological term associations from literature-supported statements describing functions of genes
Measurement: association by literature curation
EPH receptor A5. This gene belongs to the ephrin receptor subfamily of the protein-tyrosine kinase family. EPH and EPH-related receptors have been implicated in mediating developmental events, particularly in the nervous system. Receptors in the EPH subfamily typically have a single kinase domain and an extracellular region containing a Cys-rich domain and 2 fibronectin type III repeats. The ephrin receptors are divided into 2 groups based on the similarity of their extracellular domain sequences and their affinities for binding ephrin-A and ephrin-B ligands. Alternatively spliced transcript variants encoding different isoforms have been described. [provided by RefSeq, Aug 2013] (NCBI Entrez Gene Database, 2044)

Genes (3):
- EPHA5 (EPH receptor A5)
- EPHA7 (EPH receptor A7)
- MIR34A (microRNA 34a)
